# oxidative demethylation (GO:0070989)

Organism: Danio rerio
Source: FishEnrichr library GO Biological Process GeneRIF Predicted zscore
Set type: genes predicted for the term from their co-expression with genes already linked to it

Genes (33):
spred2b, mef2cb, meis1b, vamp2, draxina, pth4, lrp5, robo4, abrab, mthfd1a, tgfb1a, gsk3ba, sim1a, elavl4, scube1, nes, top2b, nr4a3, ldb2a, mul2, mical2b, otpb, maptb, mtf1, lmx1bb,
tet3, notch1b, gdnfa, sox4b, zbtb33, kdm6bb, fat1a, nr2f2
